Gene set: regulation of synapse assembly (GO:0051963)
Species: Caenorhabditis elegans
Database: WormEnrichr library GO Biological Process AutoRIF
Set type: genes linked to the term through PubMed papers that mention both

Genes (31):
B0280.11 ceh-28 clec-38 elks-1 glr-1 lig-4 madd-4 nab-1 nlg-1 nra-2 nra-4 puf-9 rpm-1 rsy-1 sel-10 skp-1 skr-1 syd-1 syd-2 syg-1 syg-2 tba-1 tbb-2 unc-10 unc-11
unc-116 unc-3 unc-40 unc-5 unc-6 ykt-6
